# Spectrins (SPEC)

Organism: Drosophila melanogaster
Source: FlyBase gene groups

Members (8):
- shot (short stop)
- Dys (Dystrophin)
- alpha-Spec (alpha Spectrin)
- beta-Spec (beta Spectrin)
- Msp300 (Muscle-specific protein 300 kDa)
- Actn (alpha actinin)
- trio (trio)
- kst (karst)

Identifier: FBgg0002154
